AAK1
Homo sapiens, Harmonizome dataset Kinase Library Serine Threonine Kinome Atlas

AP2 associated kinase 1. Adaptor-related protein complex 2 (AP-2 complexes) functions during receptor-mediated endocytosis to trigger clathrin assembly, interact with membrane-bound receptors, and recruit encodytic accessory factors. This gene encodes a member of the SNF1 subfamily of Ser/Thr protein kinases. The protein interacts with and phosphorylates a subunit of the AP-2 complex, which promotes binding of AP-2 to sorting signals found in membrane-bound receptors and subsequent receptor endocytosis. Its kinase activity is stimulated by clathrin. Alternatively spliced transcript variants have been described, but their biological validity has not been determined. [provided by RefSeq, Jul 2008] (NCBI Entrez Gene Database, 22848)

Set type: kinase
Association: substrate-kinase associations from high-thorughput phosphoproteomics data
Measurement: protein phosphorylation by PSPA

Genes (100):
HASPIN, ATXN2L, UCKL1, HEATR3, STING1, RACGAP1, MAPRE3, PLEC, FNBP4, RBM17, BCAR1, TNK1, PDLIM5, CASP3, KHSRP, CBLB, RALGAPA1, NCOR2, AP1M2, AP1M1, CCDC61, SART1, ATXN1, RRAS, CRTC2,
CFL1, MIS18BP1, PHLDB1, ARHGAP17, FOXK1, MYO18A, ZNF358, CDC42BPB, SRPK2, ZMYM3, LDB3, ZMYND8, RASAL2, IWS1, HELLS, RTCA, CLDN3, UNG, AP2M1, ANKHD1, RPL13, OXR1, ANLN, BAZ2A, ARVCF,
PTPN11, TP53BP1, ULK1, SPATA31H1, YEATS2, SYNM, VANGL1, APC, BRD2, DYNC1LI2, PRKACA, TBC1D10B, AMOTL2, FBP1, PSMB7, EHMT2, HNRNPA0, FERMT3, PLD1, SLC4A4, KDM2B, RELA, PNPO, ATRX, CSNK1A1,
CCDC88B, SUGP1, MAP3K2, MYL6, MYL1, RRP1B, NECAP2, WDR90, PKN1, KAT7, GAPDH, HMGA2, LPP, PFN1, STK11IP, MEPCE, ITPRID2, TMEM51, KANK2, SUN2, DDX5, CHAF1A, PPP1R12A, CDAN1, MKI67
